Disease: Usher syndrome type 1G
Species: Mus musculus
Database: Alliance of Genome Resources disease annotations
Description: An Usher syndrome type 1 that has material basis in caused by homozygous or compound heterozygous mutation in the USH1G gene on chromosome 17q25.
Identifier: DOID:0110834
Synonyms: USH1G; Usher syndrome type IG
Parent terms: is a Usher syndrome type 1
Evidence codes: IEA electronic annotation; TAS traceable author statement

Associated genes (1):
- Ush1g (USH1 protein network component sans): implicated, TAS (Ush1g<js-2J>); TAS (Ush1g<js-3J>); TAS (Ush1g<js>) PMID:12588793 | implicated via orthology, IEA based on USH1G (Hsa)
